Organism: Homo sapiens
Source: Rat Genome Database disease ontology annotations
Evidence codes: EXP inferred from experiment; IAGP association of genotype and phenotype

Genes annotated directly (155):
- SPG11: IAGP from ClinVar PMID:19105190
- ATP5F1A: IAGP from ClinVar PMID:23599390
- CDH23: IAGP from ClinVar PMID:18429043
- ANKRD17: IAGP from ClinVar PMID:25741868
- OPHN1: IAGP from ClinVar PMID:25741868
- TBL1XR1: IAGP from ClinVar PMID:28492532
- GNB1 (G protein subunit beta 1): IAGP from ClinVar PMID:25741868
- KRAS: IAGP from ClinVar PMID:25741868
- COL2A1: IAGP from ClinVar PMID:10745044; IAGP from ClinVar PMID:20179744
- VPS13B: IAGP from ClinVar PMID:15141358
- TRPS1: IAGP from ClinVar PMID:26113321
- SYN1: IAGP from ClinVar PMID:15071120
- RAC1: IAGP from ClinVar PMID:25741868
- DYNC1H1: IAGP from ClinVar PMID:25741868
- CHRNG: IAGP from ClinVar PMID:16826520
- HNRNPK (heterogeneous nuclear ribonucleoprotein K): IAGP from ClinVar PMID:25741868
- KIF4A: IAGP from ClinVar PMID:25741868
- GNAS: IAGP from ClinVar PMID:11784876
- MTOR: IAGP from ClinVar PMID:23636326; IAGP from ClinVar PMID:25741868
- TBX19: IAGP from ClinVar PMID:25741868
- SIM1: IAGP from ClinVar PMID:25741868
- JAG1 (jagged canonical Notch ligand 1): IAGP from ClinVar PMID:25741868
- PIK3CA: IAGP from ClinVar PMID:25741868
- KMT2D: IAGP from ClinVar PMID:22126750; IAGP from ClinVar PMID:25741868
- KDM6B: IAGP from ClinVar PMID:25741868
- GALNS: IAGP from ClinVar PMID:15235041
- ATP1A3: IAGP from ClinVar; IAGP from ClinVar PMID:14499619; IAGP from ClinVar PMID:25624492
- GATAD2B: IAGP from ClinVar PMID:25741868
- MVK: IAGP from ClinVar PMID:10369261
- PSMC5: IAGP from ClinVar PMID:25741868
- ATP13A2: IAGP from ClinVar PMID:25741868
- MECP2 (methyl-CpG binding protein 2): IAGP from ClinVar PMID:10767337
- RNU4-2: IAGP from ClinVar PMID:25741868
- OTX2: IAGP from ClinVar PMID:22715480
- GLI3: IAGP from ClinVar PMID:20672375; IAGP from ClinVar PMID:25741868
- HUWE1: IAGP from ClinVar PMID:25741868
- SATB2: IAGP from ClinVar PMID:24884844
- CPT2: IAGP from ClinVar PMID:10090476
- CACNA1G: IAGP from ClinVar PMID:28492532
- PADI3: IAGP from ClinVar PMID:25741868
- RAC3: IAGP from ClinVar PMID:25741868
- PURA: IAGP from ClinVar PMID:25741868
- TGFB3: IAGP from ClinVar PMID:25741868; IAGP from ClinVar PMID:28492532
- KMT2A: IAGP from ClinVar PMID:25741868
- DOK7: IAGP from ClinVar PMID:16794080; IAGP from ClinVar PMID:16917026
- CUL4B: IAGP from ClinVar PMID:17236139
- NSD1: IAGP from ClinVar PMID:15452385
- SLC2A10: IAGP from ClinVar PMID:16550171; IAGP from ClinVar PMID:18774132
- CHD2: IAGP from ClinVar PMID:23708187
- FBN1: IAGP from ClinVar; IAGP from ClinVar PMID:11826022; IAGP from ClinVar PMID:16571647; 5 more
- COL4A1 (collagen type IV alpha 1 chain): IAGP from ClinVar PMID:3691802
- NEXMIF: IAGP from ClinVar PMID:25741868
- TRPV4: IAGP from ClinVar PMID:15152081
- FN1: IAGP from ClinVar PMID:25741868
- HOXD10: EXP from CTD PMID:15146389
- PUS7: IAGP from ClinVar PMID:25741868
- ARVCF: IAGP from ClinVar PMID:25741868
- NR2F1 (nuclear receptor subfamily 2 group F member 1): IAGP from ClinVar PMID:28492532
- CLTC: IAGP from ClinVar PMID:19344873
- TGFBR2: IAGP from ClinVar PMID:25741868
- ANKRD11: IAGP from ClinVar; IAGP from ClinVar PMID:25741868
- TRA2B: IAGP from ClinVar PMID:25741868
- TGFBR1: IAGP from ClinVar; IAGP from ClinVar PMID:10025408; IAGP from ClinVar PMID:16596670
- CLCN4: IAGP from ClinVar PMID:25741868
- LMNA: IAGP from ClinVar PMID:25741868
- LAMA1 (laminin subunit alpha 1): IAGP from ClinVar PMID:25741868
- MTHFR: IAGP from ClinVar PMID:25741868
- NBAS: IAGP from ClinVar PMID:25741868
- KRT9: IAGP from ClinVar PMID:22262370
- SLC34A3: IAGP from ClinVar PMID:16358214
- SOS1: IAGP from ClinVar; IAGP from ClinVar PMID:17143285
- EIF2AK2: IAGP from ClinVar PMID:25741868
- MED12: IAGP from ClinVar PMID:25741868
- SPTAN1: IAGP from ClinVar PMID:25741868
- TUBB4A (tubulin beta 4A class IVa): IAGP from ClinVar PMID:22791712
- WWC3: IAGP from ClinVar PMID:25741868
- EFEMP1: IAGP from ClinVar PMID:25741868; IAGP from ClinVar PMID:28492532
- HSPG2: IAGP from ClinVar PMID:27521129
- FBN2: IAGP from ClinVar PMID:28492532
- MYH7: IAGP from ClinVar PMID:25741868
- SIN3A: IAGP from ClinVar PMID:28492532
- WDR19: IAGP from ClinVar PMID:23683095
- FREM2: IAGP from ClinVar PMID:25741868
- ZMYND11: IAGP from ClinVar PMID:25741868
- ACTL6A: IAGP from ClinVar PMID:25741868
- SDHA: IAGP from ClinVar PMID:20484225; IAGP from ClinVar PMID:25741868
- SOX5: IAGP from ClinVar PMID:25741868
- POLG: IAGP from ClinVar PMID:26467025
- LRP2: IAGP from ClinVar PMID:25741868
- GRIN1: IAGP from ClinVar PMID:28492532
- WFS1 (wolframin ER transmembrane glycoprotein): IAGP from ClinVar PMID:11709537
- SPG7: IAGP from ClinVar PMID:18200586
- CHD8: IAGP from ClinVar PMID:25741868
- MEGF10: IAGP from ClinVar PMID:25741868
- COL1A1: IAGP from ClinVar PMID:21488280
- PTCH1: IAGP from ClinVar PMID:25637381
- BRWD3 (bromodomain and WD repeat domain containing 3): IAGP from ClinVar PMID:25741868
- MAP2K1: IAGP from ClinVar PMID:12370306
- EFTUD2: IAGP from ClinVar PMID:25741868
- SLC20A2: IAGP from ClinVar PMID:25741868
- DHDDS: IAGP from ClinVar PMID:25741868
- MAGEL2: IAGP from ClinVar PMID:25473036
- CACNA1A: IAGP from ClinVar PMID:25741868
- ARID1B: IAGP from ClinVar PMID:25674384; IAGP from ClinVar PMID:25741868
- MYH3: IAGP from ClinVar PMID:16642020
- DEAF1: IAGP from ClinVar PMID:25741868
- SPOP: IAGP from ClinVar PMID:25741868
- ATRX: IAGP from ClinVar PMID:10995512
- PTPN11: IAGP from ClinVar PMID:11704759
- MFN2: IAGP from ClinVar PMID:18316077
- TUBB: IAGP from ClinVar PMID:25741868
- SLC39A13: IAGP from ClinVar PMID:25741868
- RPS6KA3: IAGP from ClinVar PMID:25741868
- TNNI2: IAGP from ClinVar PMID:12592607
- PCDH19: IAGP from ClinVar PMID:21053371
- DNM2: IAGP from ClinVar PMID:16227997
- NONO: IAGP from ClinVar PMID:25741868
- ZNF592: IAGP from ClinVar PMID:25741868
- ARID1A: IAGP from ClinVar PMID:28492532
- SMARCA4: IAGP from ClinVar PMID:25741868
- NAA10: IAGP from ClinVar PMID:25741868
- TCF4: IAGP from ClinVar; IAGP from ClinVar PMID:25741868
- ADSL: IAGP from ClinVar PMID:10090474
- CTSK: IAGP from ClinVar PMID:10074491
- WAC (WW domain containing adaptor with coiled-coil): IAGP from ClinVar PMID:25741868
- ADNP: IAGP from ClinVar; IAGP from ClinVar PMID:24531329
- TONSL: IAGP from ClinVar PMID:25741868
- SYNGAP1: IAGP from ClinVar PMID:25741868
- TRIO: IAGP from ClinVar; IAGP from ClinVar PMID:25741868
- CHD3: IAGP from ClinVar PMID:25741868
- NUS1: IAGP from ClinVar PMID:25741868
- DDX3X: IAGP from ClinVar PMID:25741868
- NSD2: IAGP from ClinVar PMID:25741868
- HARS1: IAGP from ClinVar PMID:25741868
- ELN: IAGP from ClinVar PMID:10190538
- GRIN2A: IAGP from ClinVar PMID:26467025
- ACTB: IAGP from ClinVar PMID:25741868
- SMS: IAGP from ClinVar PMID:25741868
- ASH1L: IAGP from ClinVar PMID:25741868
- ASXL3: IAGP from ClinVar PMID:25741868
- COL5A2: IAGP from ClinVar PMID:25741868
- SETD5: IAGP from ClinVar; IAGP from ClinVar PMID:25741868; IAGP from ClinVar PMID:28492532
- TRMU: IAGP from ClinVar PMID:19732863
- KDM6A: IAGP from ClinVar PMID:23076834
- FRA10AC1 (FRA10A associated CGG repeat 1): IAGP from ClinVar PMID:25741868
- TANGO2: IAGP from ClinVar PMID:25741868
- KCNA1: IAGP from ClinVar; IAGP from ClinVar PMID:28492532
- PPM1D: IAGP from ClinVar PMID:25741868
- LMBRD2: IAGP from ClinVar PMID:25741868
- DHX36: IAGP from ClinVar PMID:25741868
- MAP2K2: IAGP from ClinVar PMID:17366577
- SNAPC4: IAGP from ClinVar PMID:36965478
- TBCK: IAGP from ClinVar PMID:16199547
- CARM1: IAGP from ClinVar PMID:25741868
- CREBBP: IAGP from ClinVar; IAGP from ClinVar PMID:25741868

Genes annotated directly: IAGP from ClinVar (24):
ADAR, BCL11A, CIC, DNMT3A, EBF3, EIF5A, FLNA, HECW2, IGF1R, KDM5B, LINS1, MAP2, MBOAT7, PIEZO2, PUF60, SCAPER, SET, SLC17A5, SMAD3, SMARCA5, SNRNP200, STAG2, TCF20, ZDHHC9

Disease: Flatfoot
A foot anomaly in which one or more of the arches of the foot have flattened out.
Identifier: DOID:9007573
Synonyms: acquired adult flatfoot deformity; CALCANEOVALGUS DEFORMITY; Convex Foot; Convex Pes Valgus; Flat Feet; Flatfeet
Parent terms: is a Talipes
